# Smarcb1 (SWI/SNF related BAF chromatin remodeling complex subunit B1)

Organism: Mus musculus
Source: ChIP-Atlas target genes
Method: ChIP-seq peaks within 1 kb of the transcription start site, averaged over public experiments; at most 1,000 genes are listed

Genes ranked by mean peak score (1000):
Cables2 Pira7 Pira6 Pira4 Pira11 Gm14548 Asmt Hal Hjurp A730008H23Rik Cyp4f18 Cst3 Ctse Rgs18 Dnmt3l Dhrs9 Sspn Vrk1 Fbp2 Atp1a3 Osbpl9 Tnni2 Lgals3 Atrnl1 Ctbs
Gabbr1 Pdss1 Cd300lf Mtus1 C5ar2 Camp Nckap1l Pirb Il6ra Trem3 Lims1 Mctp1 Ppif Fes Mia2 Nfe2 E2f8 Clec12a Pi16 Il1rn Tyrobp Arid5a Igsf6 Sorbs1 Tank
Rab11fip1 Ppm1f Mcemp1 Ovgp1 Sirpd Dynlt2b Galnt9 Degs1 Hp Paqr7 Retreg1 F5 I830077J02Rik Soat2 Tnfaip6 Abca13 Fcgr4 Cdkl4 Rassf5 Ugt1a6b Dclre1c Adcy10 Apbb1ip Hsd11b1 Il18rap
Tnfsf14 Snx27 Fgd3 Nat9 Arid3a Trem1 Vcl Gpr84 Clec4a1 Pram1 Clec4a2 Gm13285 Tpd52l2 Tfec Mgst1 S100a8 Gas7 Meig1 Ptafr Lilrb4a S100a9 Stk40 Arhgap24 Picalm Orai2
Or4e2 Gyg1 Mocos Zkscan6 Gm13290 Gm13289 Dusp5 Pdlim2 Pira2 Rgs14 Tmem150b Gm19774 Ap5s1 Fam168a Pgghg Wdfy4 Mocs1 Pik3cg Zfp595 Scml4 Tlr4 Plek Nlrp12 Arl14ep Ugt1a6a
Abhd11 Csf2rb Slc15a3 Slc16a14 Slc45a4 Orm1 Spi1 Fcgr1 Prdx6 Zfp984 Lsr Fam187b Filip1l Arl11 Atp6v0a1 Msrb1 Gapt Rbpms P2ry6 Tlr6 Camkk2 Tarm1 Ms4a3 Lcn2 Slc22a15
Sucnr1 Ly96 Clec3a Pira1 Arhgef18 Slc2a3 Fut7 Ifngr2 Ero1a Prkag1 Gbp9 Enthd1 B9d2 Fcrlb D16Ertd472e Cebpg Clec4e Nlrp3 Ltbr Gck Psmd4 Il1b Acss2 Kifc1 Cnpy3
Hacd4 Tmem154 Sirpa Ripor2 Cln3 Apobr Tal1 Fgd2 C130050O18Rik Irf5 Cd33 Or10aa1 Gm13288 Gpat3 Nfam1 Zfp869 Cd53 Msgn1 Scp2 Tmem229b Pla1a H2aj Smim15 Glg1 Aftph
Cyp51 Tnfaip3 Itgav Chac1 Naa35 Hgh1 Cd82 Fbxo7 Syk Gpd2 Riox1 Slc16a6 Arsg Ptpn12 Kctd20 Spty2d1 Inpp5f Mideas Cyrib Ptpn22 Malt1 Chst11 Slc11a1 Irf2 Stfa1
Pik3r5 C3ar1 Klra2 Neil1 Nup54 Rgs19 Pparg Fam110a 9930111J21Rik2 Trem2 Csf1r Ctsc Nek9 Pla2g4a S100a3 Naaa Rchy1 Oosp2 Gm13279 Gm13278 C3 Traf3ip3 Sos2 Got2 Foxp1
Mrgpra2a Zfp268 Trim12a Prkag2 Rffl Laptm5 Ccl3 Pold3 Arhgap9 Haao Pafah2 Fam53c Ldlr Prss21 Rbm39 Bank1 Arhgap15 Icam1 AB124611 Zfp809 9930111J21Rik1 Oxsm Gm13275 Ufl1 Crlf3
Dnase2b Prune1 Mindy1 Erp29 Spen Gm13287 Pilrb1 Timm10b Arfip2 Nin Oas1c Oas1b Hcar2 Psma6 Cass4 Gsto2 Gm5165 Csta3 Nlrc4 Rab5if Kbtbd7 Rab29 Stfa2l1 Actr2 Hcls1
Nck1 Nedd9 Cers6 Cmklr1 Fam111a Cltc Slc7a11 Numbl Inpp5d Ankrd24 Angel1 Ahi1 Trf Entpd5 Bbof1 Baz1b Mrpl55 Pnp Morc3 Ankrd37 Fancl Srebf1 Khdc4 Ctsl Gpr35
Clcn3 Irag2 Slc38a7 Rbm43 Zfp41 Klhdc10 Gusb Sh3tc1 Csk Dhrs11 Nadk Hvcn1 Ferry3 Gabpb2 Dennd4a Dynlt2a2 Dynlt2a3 Lamtor5 Dcaf1 Hmgn2 Ift57 Dpp9 Atic Cfp Bms1
Slc17a5 Rab21 Ruvbl2 Gys1 Smpd3 Optn Gns Rin3 Nrg4 Gins4 Napsa Irf4 Il23a Hmgxb3 A530064D06Rik Oasl1 Gbp7 Elmo2 Gxylt1 Galnt3 Slc43a2 Gm7592 Lsp1 Hnrnph1 Adap1
Rhobtb1 Ikzf5 Acadsb Anapc4 Ddx20 B4galnt1 Mob1a Tpd52 Mmp8 Sem1 Cenpa Zfp943 Zfp942 Slc22a8 Slc39a13 Gm2a Cybc1 Vps4b Sfxn2 Gm13272 Arl3 Snx20 Itpr2 Cwf19l2 Ccdc186
Nt5dc3 Gm13277 Nudt18 Ccl4 Lyl1 E2f2 Vamp1 Slf2 Dpep2 Ndrg1 Bnip3 1110002E22Rik Trpm2 Mfsd12 Arhgap45 Adss1 Ms4a7 Casp8 Lrrk1 Psme1 Mrpl52 Spns3 Esco1 Wasf1 Tex261
Depdc1b Cdc40 Ptgr2 Rnf38 Itgal Bcl10 Uqcc1 Strn Nup155 Rab44 Accs Stk38 Ermardl2 Rnase6 Rad51ap1 Fam117b Chpt1 Ehd1 Cast Anxa3 Itih5 Rufy1 Rpl27 Ostf1 Nmrk1
Clec4a3 Tcte3 Sirt6 Marchf1 Skap2 Sfr1 Ifnz Gm13276 Aqp9 Primpol Itprip Itpkb Casp3 Asgr2 Il12rb2 Ddit3 Cdk4 Ptprc Tgm1 Psap Fam174c Apoc1 Aldh8a1 Eml2 Lilrb4b
Bcl2l15 Inpp5a Klra17 Atg16l1 Raf1 Msto1 Slc35a1 Pdxk 2010003K11Rik Pld4 Ext2 Echs1 Cutc Cox15 Ccl24 Zfp541 Aoah Inpp4a Ccl6 Tmem40 Stat3 Dennd1c Slc66a3 Ccni Npc2
Isca2 Angpt1 Scimp Ralb Dock2 Ampd3 2010315B03Rik Slc26a11 Sgsh Mcpt8 Kcnb1 Prkab2 Ermard Wdfy3 Pglyrp1 Csf2rb2 Nub1 D17H6S53E Cmtm8 Cd300a Atg10 Cox18 Tmem156 Stk11ip Slc8b1
Ptpn6 Ifngr1 Mob4 Synj1 Zfand4 Apoe Atxn2l Aldh3a2 Tbc1d1 Treml6 Slc31a1 Fkbp15 Fcrl1 Eif4ebp1 Samsn1 Rasgrp2 Unc13d Nek11 Kctd11 Ermardl1 Aste1 Ap1g1 Sephs2 Zfp991 Trim56
Rac2 Il1r2 Nt5dc1 Bcr Atxn7l1 Gpr157 Nrdc Osgin1 Plekhg1 Copg1 Ikzf1 Zfp280b Ublcp1 Rab1a Ldhb Ncf4 Fchsd2 Eed Supt5 Gorasp2 BC004004 Olr1 Ccm2 Kxd1 Ifnar1
Tiparp Dtx4 Slc12a3 Creb5 Clybl Vta1 Preb Cdc6 Vkorc1l1 Cpsf3 Slc6a12 Ndufs5 Ttc24 Tlr5 Lsm11 Cox19 Bst2 Tph2 Arhgef4 Mark2 Inpp5k Cbl Ankrd22 Myo1f Havcr2
Ly6c2 Hif1a Stx16 Sh2b3 Taf5 Hpca Ms4a4a Mrgpra2b Srebf2 Gm13286 Ecpas Arrb1 Furin Zfp944 Zfp758 Rraga Bpi Zfp296 Prr14l Gm17455 Atp6v0e Alox5ap Abracl Slfn5 Rmc1
Nceh1 Ifi47 Mob3b Tsc1 Eya2 Camk1d Timmdc1 Stfa3 Rps6ka1 Dok3 Cox16 2010109A12Rik Rhpn2 Pdcd6 Kifc5b Atp9b Itpr3 Treml2 Bpifc Inpp1 Blcap Srp54c Srp54b Slc29a1 Gm5431
Calr Gm38396 Rbks Pstpip1 Babam2 Rmnd1 Dcph1 Spag1 Slc35f5 Rc3h1 Sh3bgrl3 Ap4e1 Plcb2 Itih1 Atp6v0d1 Mrps14 Elf1 Cap1 Naa50 Pnkp Uqcrc1 Xrcc5 Alg9 Hspb7 Xkr7
Niban1 Cnot8 Zfp13 Aox1 Slc40a1 Cd37 Cd1d1 Tstd3 Cstdc5 Aldh18a1 Nme1 Adnp Wfdc21 Lsm6 Lrrc61 Sez6l2 Asphd1 Amz2 Eapp Snrpd3 Rnf220 Gucd1 Arl6ip1 Tmtc2 Rad51b
Tex14 Srf Clp1 Tbc1d10b Mylpf Pisd Fbxo40 Casp4 Rbm25 Tmem219 Sell Or4k51 Lrp8 Grcc10 Capg Plekhf2 Zfp750 Rnf125 Echdc3 Zdhhc13 Psmd12 Tmem273 Mgl2 Mfn2 Me2
Pold4 Ntmt1 Neurl4 Lect2 Ap1s3 2810408A11Rik Zfp35 Psen1 Mbnl1 Hibch Tbc1d10c Srxn1 Ppp1ca Ino80 Gsr Naa25 Ireb2 Ate1 Polm Atf7 Gas2l3 Ctsz Adgre1 Gpatch2l Lyz2
Atp8b4 Tet2 Sh3bp5 Nr1d1 Ttc41 Pcmtd1 Cstdc6 Pcyt1a Fam219a Dnai1 Lair1 Wdfy2 Wdr5 Sfi1 Gtpbp4 Dhrs7 Parl Hsd17b8 Tmem126b Mpp4 Hspa4 Disp2 Clec10a Hrh1 Cacul1
Chrnb2 Vps13b Trim21 Ogt Tbc1d14 Nop14 Grk4 Zbtb40 Glipr1 Rabgef1 Igsf8 Avl9 Tpk1 Tfpt Prpf31 Nfya Erlin2 Slc26a6 Nsun4 Gpbp1 Tbrg1 Exoc3 Tbc1d20 Tbp Abhd18
Stat1 Limk1 Dmpk Arhgap30 Wnt9b Sirpb1b Rpe Ttc5 Spop Ipp Evi2b Prr5l Eps15 Sec31a Kif3b Itgb1bp1 Il16 Arhgdib Ppp1ccb Ppp1cc Hyou1 Gaa Cxcr3 Tprkb Snx10
Ptger2 Pop7 Nat8f1 Idh1 Card6 Fcnb Cd244a Odad1 Cstf2t Iqgap1 Eif3e Cacng2 Adprs Actl6b Slc25a38 Lipe Gsto1 Yif1a Mterf1b Dnpep Arnt Hsd17b12 Capn10 Usp18 Ube2f
Tnfsf13 Inpp4b Casc3 Imp3 Cd177 Tmx4 Serpinb12 Stx4a Serinc5 Cx3cr1 Hmgcr Kpna4 Tmem87b Dock10 Arrdc2 Zc3h6 Nudt8 Siral2 Lpp AI467606 Spaca9 Prkra Plcg2 Rwdd1 Hpgds
Rnf20 Or8u8 Mapkbp1 Cnnm4 Ppp2r5e Mterf1a Gtf3c6 Ccdc97 Anln Matcap2 Vasp Rb1 Rad23b Orc4 Mbd5 Fis1 Nfat5 Ncdn Dhrs3 AU040320 Tmed4 Snx1 Slc13a1 H4c14 Gne
Etfrf1 Dnai7 Psmd3 Tbc1d5 Ttc32 Med7 Cog2 Angptl4 Agl Syn3 Plec Hscb Chek2 Usp8 Tmem41b Them4 Rprd1a Pradc1 Pex3 Cct7 Arl15 Adat2 Ttc39a Mysm1 Irf1
Hdac5 Zfp212 Mt1 Btla Vps18 Adgre4 Sh3gl1 Oard1 Tex2 Srgap3 Smim14 Rasal2 Mfsd1 Tpp2 Tmem106b Smim8 Ddb2 Clta Cep120 Mesd Fcgr3 Ppil3 Nif3l1 Uchl5 Stap1
Ro60 Calm5 Arl8a Abraxas1 Wipf1 Pdcd6ip Mtmr3 Isg20 Grb2 Chd1 Rrm2b Plpp1 Sack1d Cyth1 Hmox1 Tti2 Ep300 Dapp1 Sppl2a Lnpep Gm5150 Clns1a Lars2 Bbs4 Arap1
Med23 Ints12 Gstcd G3bp1 Evi2a Evi2 Clec7a Rpl37 Ercc6l Ifitm6 Btbd19 Tns1 Rufy4 Naa60 Npc1 Tagap Xylb Abhd1 Sec14l1 Ndufs7 Ptpn9 Hsp90b1 Thap7 Smim3 Efcab14
